# superoxide dismutase copper chaperone activity

Organism: Sus scrofa
Source: Gene Ontology annotations
Aspect: molecular function
Evidence codes: IBA biological aspect of ancestor

A copper chaperone activity that specifically delivers copper to the Cu-Zn superoxide dismutase, to activate superoxide dismutase activity.

Genes annotated directly (1):
- CCS (copper chaperone for superoxide dismutase): enables, IBA

Identifier: GO:0016532
Synonyms: superoxide dismutase copper carrier activity
Parent terms: is a copper chaperone activity
